ES4
Homo sapiens, Harmonizome dataset COSMIC Cell Line Gene Mutation Profiles

cell line derived from bone (Catalogue of Somatic Mutations In Cancer)

Set type: cell line
Association: gene-cell line associations by mutation of gene in cell line
Measurement: gene mutation by data aggregation

Genes (285):
AANAT, ABCA13, ABCA2, ABCA9, ABCD1, ABCD2, ADAMTSL2, ADGRV1, AHRR, ALOXE3, ANK2, ANKRD17, ANKRD30B, ANO5, ANXA3, ARFGAP1, ARHGAP21, ARHGAP23, ARHGAP45, ARID1A, ARL13B, ARMC2, ARMC5, ARX, ASPM,
ASS1, AUTS2, BCO2, BIVM, BLM, BMP2K, BPTF, BRWD3, BSN, CACNG6, CALD1, CBFA2T3, CCDC74A, CD209, CDKL5, CELA2A, CEP290, CFAP184, CFAP46, CHD5, CLSTN3, CLTCL1, CNPPD1, CNRIP1, CNTNAP1,
CNTNAP3, COL17A1, COL1A1, COL1A2, CYP2U1, DCAF12L1, DCHS2, DCP1A, DCTN1, DDX12P, DEAF1, DEFB115, DELE1, DENND1A, DHRS2, DICER1, DIDO1, DISP2, DMBT1, DNAH1, DNAH10, DPYSL4, DUS1L, DYSF, DZIP1,
ECPAS, EHMT1, EIF2AK3, ENGASE, EP400, EP400P1, EPHB6, ETNPPL, EXOC8, F11, F5, FAM20A, FASTKD3, FCRL5, FILIP1, FLJ22184, FOXN4, FRAS1, FRG1BP, FRY, GATB, GBA2, GLB1L2, GLB1L3, GRM4,
GRM6, H2BC21, H3C4, HEMK1, HIVEP3, HYDIN, IARS1, IGSF9B, IMPG1, IQCJ-SCHIP1, ITGB2, ITM2A, KAT6A, KCNC3, KCNG3, KCNU1, KDR, KIAA0825, KIAA1671, KIF18B, KIF1C, LAMC1, LAMC3, LGSN, LILRA4,
LINGO4, LRCH3, LRRC38, LRRN4, LUZP2, MAGEA3, MAGEE1, MARCHF6, MARS1, MCAT, MCC, MED19, MED26, MIR497HG, MTG2, MUC19, MUC2, MUC4, MYBPHL, MYH3, N4BP2, NBPF10, NCF4, NEB, NKD2,
NOL8, NPY4R, NRDC, NSG2, NTN5, NUDT12, NUDT17, NUTM2F, OR12D3, OSCP1, OTOF, PAF1, PAPLN, PCDHB12, PCSK5, PDCD11, PDE8A, PHC2, PHF10, PIK3C2B, PIK3CA, PITRM1, PKD1L3, PLA2G2D, PLCD3,
PLEKHA6, PLEKHN1, PLXNA4, POLR1F, POM121L4P, POMT1, PPHLN1, PPIG, PPP1R2, PREX2, PRG2, PRKACG, PRKCE, PRKD2, PRKD3, PRLHR, PRR19, PSG1, PTPN14, RAB11FIP2, RAB11FIP5, RAC1, RAET1G, RFLNA, RFX8,
RPA1, RPL5, RRP12, RTTN, RXYLT1, RYR1, SCAF11, SCHIP1, SCMH1, SDK2, SETD2, SGPP1, SH3PXD2B, SHANK1, SHKBP1, SHROOM3, SLC12A4, SLC17A5, SLC26A10P, SLC3A1, SLCO1B3, SPIC, SPN, SPNS1, SPTY2D1,
SREBF2, SRGAP3, STAMBP, STXBP5L, SYNGR4, SYT15, TAS2R31, TAS2R9, TBC1D2B, TBC1D9B, TBXAS1, TCTN1, TEKT4, TEN1, THSD1, TICAM1, TLE4, TLR9, TMBIM4, TMEM44, TMTC2, TOP3B, TOX, TRIM9, TRIP11,
TRPT1, TSR1, UBE2D4, UBTF, UBXN1, UMOD, UNC13B, USF3, USP1, UTP4, VCAN, VCF2, VWA8, WDR87, WNT7B, WWC1, XAB2, XK, XKR3, XKR4, XKR7, XPC, YARS2, YIPF3, ZEB1,
ZFP90, ZMYND8, ZNF23, ZNF257, ZNF529, ZNF544, ZNF655, ZNF845, ZNF860, ZRANB2
